Organism: Mus musculus
Source: miEAA, GO Annotations indirect mature

microRNAs (4):
mmu-miR-471-5p, mmu-miR-17-5p, mmu-miR-20a-5p, mmu-miR-155-5p

microRNA set: pattern specification involved in metanephros development (GO:0072268)
